Organism: Homo sapiens
Source: miEAA, NPInter precursor

microRNAs (2):
- hsa-mir-6807
- hsa-mir-206

microRNA set: AC226119.5
